Transcription factor: PRRX2 (paired related homeobox 2)
Species: Homo sapiens
Database: ChEA3 tissue library, upper GI
Content: genes co-expressed with the factor in samples of this tissue

Co-expressed genes (300):
PHB1P18, SUMO1P4, RP11-390F4.2, RP11-629B11.4, RP11-234B24.5, RP5-824H1.1, CTC-559E9.2, RP11-391L3.5, RP11-1012A1.4, OR6K1P, FAM169A, RPL4P6, RAB6C-AS1, RP11-462L8.2, RPSAP13, DRP2, RPS4XP13, RPL5P35, ST13P6, ZFAND4, RP11-307E17.11, BCLAF1P2, RP11-389O22.4, THSD1, PPIAP23,
TUBB3P1, RP1-140J1.4, ZNF735, AC009237.11, CTD-2108O9.4, SNRPCP11, SNRPCP10, KB-1907C4.2, FTH1P12, RP11-846F4.6, SPIN2A, H2AZP4, GSS, UCHL5, RPL23AP38, RPL23AP75, RPS12P24, CTD-2248H3.1, AF186192.5, GAGE12E, RP11-267J23.4, SETP6, THPO, RP1-308E4.1, TCL1B,
ULBP1, RPS4XP10, RP1-95L4.3, PRAG1, AC097713.5, DESI1, RPL18P13, RGS20, C4orf33, HACD2, RP11-309L24.6, PTMAP3, ZNF687, GRP, SUPT20HL2, RP11-651P23.2, FAM197Y7, MTND2P29, TMSB10P1, FAM197Y3, RPL12P20, PARP1P1, RPL7P12, LYSMD1, RPL7AP6,
DRD2, RP11-44M6.3, IL12RB2, LRRC7, GAPDHP63, GLCE, RPL15P21, HNRNPCL1, NLRP14, TCEA1P4, OTP, AGFG2, CRISP1, RP11-252O18.3, AC000081.2, RPS17P14, RP11-577H5.1, LRRC41, POM121L9P, LRTM2, LINC00265-2P, ANKRD34C, RP11-157K17.5, AMPH, FDPSP3,
ZNF543, RP11-407N8.4, PLEKHG2, RP11-627K11.1, RP11-35D5.4, ANKRD30BP1, OTUD4P1, IFNAR1, LINGO3, THNSL1, TMX1, RP11-64K12.1, PBOV1, NIFKP7, COPB1, RP11-83M16.4, PLAGL2, MTND4P16, PCGF6, SBDS, PCCB, ZNF35, RPL5P26, RASGEF1B, SRP72,
TP73, SHISAL2B, PDGFB, RP4-641G12.4, ZPBP, UBFD1, TEX56P, NKAIN2, RP11-397E7.1, RP11-298A10.1, CCAR2, RP3-466I7.1, CTD-2179L22.1, ACTBP11, NUP107, SLC5A4P1, CWF19L1, UBE2A, TDP2, RP11-2H8.4, B4GALT5, RPRD1B, LRRC8D, CTD-2207O23.10, RPS11P6,
RP5-1028K7.3, VWCE, TFAP2C, RP11-709P2.1, KCNH3, SFXN3, TRAF2, POM121, SPATA2L, NXF3, DAGLB, FGF10, PPIAP15, DBNDD2, KIF13A, RPL27AP5, STIP1, UBE2Z, DCLRE1A, FOXN1, RORB, HSPA5, PRNP, CCDC32, TCERG1L,
RPL4P5, ZNF436, PALM3, LYAR, CLSTN1, OR4F13P, PLPP6, CNOT11, ALKBH3, CPZ, SAPCD2, PRSS23, CPNE8, EEF1AKMT1, NUP214, PAX7, CUTC, AC019050.1, ATP1B3, RP11-481H12.1, RPS12P21, DUSP5P1, CCDC197, L1TD1, COL17A1,
RP11-146E13.5, TADA1, PPIAP28, CDAN1, SLC8A2, EIF4H, ISG15, PIPOX, ASS1, LY6E, VAX2, BRAP, AJUBA, LCA5L, MYBL1, HMX1, DPP7, CAV2, GOT2, ZHX1, MRPL10, GNB2, TEX19, PRRT4, WNT10A,
SSTR5, GJA3, ACTG1P21, LINC01347, SPATA24, PEX14, RPL8, HOXD11, NEK2P4, VANGL1, GABRD, SLC9A3P2, GARS1, OPRL1, SERTAD4, PSAT1, EMX1, GRINA, CDC25B, MAGEF1, PRKCZ, RP11-989E6.13, RP11-262H14.5, RPL32P31, ABHD17AP4,
RP5-1056L3.3, LRRC43, EIF2A, SLC7A5, SCD, YWHAZP2, TRIM3, EGFR, RPL7P33, KLF7, FAM53A, CR848007.5, LHX3, CR769776.3, CDH3, CUL4B, ZNF793, AL021546.6, POTEF, ULBP3, ANKRD24, RPUSD1, TLX1, HOXC9, KDM1A,
RP11-5P18.10, PFN1, GLA, WNT7B, WDR5B, TTLL4, SCRN1, HNRNPM, TERF1P5, MTFMT, KRT9, TSSK6, SRSF9, YWHAZ, MAP3K7CL, ALX4, HOXD13, GEMIN8P4, UPF1, YWHAB, CCDC86, XRCC6P2, RP5-961K14.1, TRIB3, BNC1
